cardioblast migration
Rattus norvegicus, Gene Ontology annotations

The orderly movement of a cardiac progenitor cell to form the heart field. Cardiac progenitor cells are non-terminally differentiated, mesoderm-derived cells that are committed to differentiate into cells of the heart. A cardioblast is a cardiac precursor cell. It is a cell that has been committed to a cardiac fate, but will undergo more cell division rather than terminally differentiating.

Identifier: GO:0003260
Parent terms: is a cell migration involved in heart formation
Child terms with annotated genes: cardioblast anterior-lateral migration (1); cardioblast migration to the midline involved in heart field formation (1)
Aspect: biological process
Evidence codes: ISO sequence orthology

Genes annotated directly (1):
- Mesp1 (mesoderm posterior bHLH transcription factor 1): acts upstream of or within, ISO
